Organism: Homo sapiens
Source: GTRD 20.06 (part 6 of 14)
Method: at least one ChIP-seq meta-cluster of the factor in the promoter, -1000 to +100 bp from the transcription start site

Bound genes, continued:
ENSG00000243280, ENSG00000243287, ENSG00000243295, ENSG00000243300, ENSG00000243304, ENSG00000243347, ENSG00000243349, ENSG00000243352, ENSG00000243368, ENSG00000243402, ENSG00000243453, ENSG00000243479, ENSG00000243485, ENSG00000243491, ENSG00000243494, ENSG00000243495, ENSG00000243501, ENSG00000243518, ENSG00000243593, ENSG00000243609, ENSG00000243635, ENSG00000243659, ENSG00000243664, ENSG00000243675, ENSG00000243679,
ENSG00000243680, ENSG00000243696, ENSG00000243721, ENSG00000243766, ENSG00000243810, ENSG00000243822, ENSG00000243828, ENSG00000243831, ENSG00000243832, ENSG00000243864, ENSG00000243915, ENSG00000243930, ENSG00000243974, ENSG00000243981, ENSG00000243993, ENSG00000243995, ENSG00000244009, ENSG00000244036, ENSG00000244039, ENSG00000244061, ENSG00000244062, ENSG00000244065, ENSG00000244142, ENSG00000244153, ENSG00000244159,
ENSG00000244167, ENSG00000244171, ENSG00000244239, ENSG00000244273, ENSG00000244281, ENSG00000244283, ENSG00000244286, ENSG00000244292, ENSG00000244295, ENSG00000244300, ENSG00000244301, ENSG00000244331, ENSG00000244361, ENSG00000244371, ENSG00000244422, ENSG00000244479, ENSG00000244490, ENSG00000244493, ENSG00000244510, ENSG00000244513, ENSG00000244541, ENSG00000244560, ENSG00000244561, ENSG00000244571, ENSG00000244573,
ENSG00000244619, ENSG00000244627, ENSG00000244641, ENSG00000244649, ENSG00000244653, ENSG00000244668, ENSG00000244676, ENSG00000244712, ENSG00000244879, ENSG00000244932, ENSG00000245059, ENSG00000245112, ENSG00000245156, ENSG00000245261, ENSG00000245281, ENSG00000245322, ENSG00000245330, ENSG00000245385, ENSG00000245468, ENSG00000245526, ENSG00000245552, ENSG00000245662, ENSG00000245694, ENSG00000245750, ENSG00000245768,
ENSG00000245904, ENSG00000245910, ENSG00000245958, ENSG00000245970, ENSG00000246095, ENSG00000246100, ENSG00000246115, ENSG00000246203, ENSG00000246250, ENSG00000246263, ENSG00000246283, ENSG00000246323, ENSG00000246334, ENSG00000246448, ENSG00000246451, ENSG00000246560, ENSG00000246596, ENSG00000246627, ENSG00000246851, ENSG00000246877, ENSG00000246889, ENSG00000246898, ENSG00000246982, ENSG00000247049, ENSG00000247134,
ENSG00000247199, ENSG00000247317, ENSG00000247324, ENSG00000247373, ENSG00000247381, ENSG00000247570, ENSG00000247699, ENSG00000247735, ENSG00000247844, ENSG00000247872, ENSG00000247903, ENSG00000247993, ENSG00000248015, ENSG00000248050, ENSG00000248092, ENSG00000248101, ENSG00000248114, ENSG00000248117, ENSG00000248118, ENSG00000248121, ENSG00000248127, ENSG00000248161, ENSG00000248162, ENSG00000248184, ENSG00000248208,
ENSG00000248216, ENSG00000248222, ENSG00000248227, ENSG00000248235, ENSG00000248245, ENSG00000248275, ENSG00000248278, ENSG00000248295, ENSG00000248305, ENSG00000248334, ENSG00000248336, ENSG00000248337, ENSG00000248340, ENSG00000248349, ENSG00000248375, ENSG00000248394, ENSG00000248406, ENSG00000248408, ENSG00000248409, ENSG00000248444, ENSG00000248459, ENSG00000248461, ENSG00000248491, ENSG00000248493, ENSG00000248503,
ENSG00000248510, ENSG00000248511, ENSG00000248521, ENSG00000248528, ENSG00000248532, ENSG00000248537, ENSG00000248538, ENSG00000248539, ENSG00000248552, ENSG00000248569, ENSG00000248578, ENSG00000248587, ENSG00000248590, ENSG00000248591, ENSG00000248616, ENSG00000248621, ENSG00000248626, ENSG00000248635, ENSG00000248660, ENSG00000248668, ENSG00000248682, ENSG00000248693, ENSG00000248696, ENSG00000248702, ENSG00000248725,
ENSG00000248727, ENSG00000248751, ENSG00000248755, ENSG00000248767, ENSG00000248795, ENSG00000248807, ENSG00000248817, ENSG00000248840, ENSG00000248846, ENSG00000248854, ENSG00000248861, ENSG00000248873, ENSG00000248884, ENSG00000248903, ENSG00000248916, ENSG00000248925, ENSG00000248926, ENSG00000248949, ENSG00000248955, ENSG00000248969, ENSG00000248986, ENSG00000248993, ENSG00000248996, ENSG00000248999, ENSG00000249012,
ENSG00000249013, ENSG00000249014, ENSG00000249017, ENSG00000249051, ENSG00000249055, ENSG00000249056, ENSG00000249069, ENSG00000249071, ENSG00000249079, ENSG00000249085, ENSG00000249096, ENSG00000249098, ENSG00000249105, ENSG00000249116, ENSG00000249129, ENSG00000249141, ENSG00000249149, ENSG00000249176, ENSG00000249183, ENSG00000249189, ENSG00000249206, ENSG00000249207, ENSG00000249209, ENSG00000249210, ENSG00000249212,
ENSG00000249216, ENSG00000249238, ENSG00000249240, ENSG00000249249, ENSG00000249264, ENSG00000249271, ENSG00000249278, ENSG00000249286, ENSG00000249287, ENSG00000249290, ENSG00000249305, ENSG00000249307, ENSG00000249312, ENSG00000249319, ENSG00000249320, ENSG00000249330, ENSG00000249332, ENSG00000249333, ENSG00000249334, ENSG00000249345, ENSG00000249352, ENSG00000249359, ENSG00000249360, ENSG00000249367, ENSG00000249372,
ENSG00000249410, ENSG00000249421, ENSG00000249423, ENSG00000249460, ENSG00000249465, ENSG00000249494, ENSG00000249516, ENSG00000249539, ENSG00000249565, ENSG00000249572, ENSG00000249590, ENSG00000249593, ENSG00000249599, ENSG00000249649, ENSG00000249650, ENSG00000249661, ENSG00000249664, ENSG00000249669, ENSG00000249673, ENSG00000249679, ENSG00000249686, ENSG00000249689, ENSG00000249692, ENSG00000249738, ENSG00000249740,
ENSG00000249741, ENSG00000249743, ENSG00000249745, ENSG00000249746, ENSG00000249755, ENSG00000249763, ENSG00000249764, ENSG00000249768, ENSG00000249772, ENSG00000249773, ENSG00000249774, ENSG00000249776, ENSG00000249779, ENSG00000249786, ENSG00000249790, ENSG00000249798, ENSG00000249808, ENSG00000249819, ENSG00000249830, ENSG00000249834, ENSG00000249840, ENSG00000249846, ENSG00000249852, ENSG00000249881, ENSG00000249887,
ENSG00000249888, ENSG00000249898, ENSG00000249924, ENSG00000249943, ENSG00000249947, ENSG00000249955, ENSG00000249956, ENSG00000249960, ENSG00000249967, ENSG00000249970, ENSG00000249973, ENSG00000249985, ENSG00000249986, ENSG00000249996, ENSG00000250016, ENSG00000250025, ENSG00000250027, ENSG00000250030, ENSG00000250031, ENSG00000250039, ENSG00000250061, ENSG00000250082, ENSG00000250091, ENSG00000250103, ENSG00000250114,
ENSG00000250115, ENSG00000250118, ENSG00000250129, ENSG00000250140, ENSG00000250145, ENSG00000250156, ENSG00000250159, ENSG00000250162, ENSG00000250169, ENSG00000250174, ENSG00000250195, ENSG00000250202, ENSG00000250222, ENSG00000250238, ENSG00000250243, ENSG00000250244, ENSG00000250247, ENSG00000250256, ENSG00000250258, ENSG00000250264, ENSG00000250277, ENSG00000250282, ENSG00000250293, ENSG00000250299, ENSG00000250309,
ENSG00000250315, ENSG00000250316, ENSG00000250319, ENSG00000250322, ENSG00000250325, ENSG00000250329, ENSG00000250330, ENSG00000250332, ENSG00000250339, ENSG00000250340, ENSG00000250341, ENSG00000250343, ENSG00000250344, ENSG00000250346, ENSG00000250347, ENSG00000250348, ENSG00000250349, ENSG00000250350, ENSG00000250354, ENSG00000250362, ENSG00000250377, ENSG00000250384, ENSG00000250385, ENSG00000250391, ENSG00000250393,
ENSG00000250398, ENSG00000250400, ENSG00000250417, ENSG00000250432, ENSG00000250441, ENSG00000250448, ENSG00000250474, ENSG00000250485, ENSG00000250488, ENSG00000250496, ENSG00000250507, ENSG00000250508, ENSG00000250517, ENSG00000250519, ENSG00000250522, ENSG00000250523, ENSG00000250529, ENSG00000250536, ENSG00000250538, ENSG00000250562, ENSG00000250568, ENSG00000250574, ENSG00000250576, ENSG00000250600, ENSG00000250602,
ENSG00000250611, ENSG00000250613, ENSG00000250619, ENSG00000250620, ENSG00000250622, ENSG00000250629, ENSG00000250634, ENSG00000250644, ENSG00000250645, ENSG00000250646, ENSG00000250651, ENSG00000250654, ENSG00000250666, ENSG00000250672, ENSG00000250677, ENSG00000250684, ENSG00000250692, ENSG00000250698, ENSG00000250705, ENSG00000250715, ENSG00000250716, ENSG00000250721, ENSG00000250725, ENSG00000250727, ENSG00000250740,
ENSG00000250749, ENSG00000250753, ENSG00000250756, ENSG00000250762, ENSG00000250767, ENSG00000250770, ENSG00000250771, ENSG00000250801, ENSG00000250815, ENSG00000250816, ENSG00000250825, ENSG00000250835, ENSG00000250848, ENSG00000250850, ENSG00000250853, ENSG00000250860, ENSG00000250862, ENSG00000250869, ENSG00000250877, ENSG00000250900, ENSG00000250906, ENSG00000250910, ENSG00000250923, ENSG00000250929, ENSG00000250933,
ENSG00000250938, ENSG00000250961, ENSG00000250962, ENSG00000250966, ENSG00000250968, ENSG00000250979, ENSG00000250986, ENSG00000251001, ENSG00000251003, ENSG00000251012, ENSG00000251015, ENSG00000251038, ENSG00000251062, ENSG00000251079, ENSG00000251101, ENSG00000251105, ENSG00000251107, ENSG00000251108, ENSG00000251112, ENSG00000251123, ENSG00000251131, ENSG00000251148, ENSG00000251151, ENSG00000251161, ENSG00000251162,
ENSG00000251186, ENSG00000251203, ENSG00000251204, ENSG00000251209, ENSG00000251215, ENSG00000251244, ENSG00000251249, ENSG00000251273, ENSG00000251279, ENSG00000251288, ENSG00000251298, ENSG00000251301, ENSG00000251304, ENSG00000251317, ENSG00000251322, ENSG00000251325, ENSG00000251333, ENSG00000251342, ENSG00000251348, ENSG00000251396, ENSG00000251405, ENSG00000251431, ENSG00000251435, ENSG00000251437, ENSG00000251440,
ENSG00000251445, ENSG00000251450, ENSG00000251452, ENSG00000251455, ENSG00000251461, ENSG00000251463, ENSG00000251464, ENSG00000251467, ENSG00000251483, ENSG00000251485, ENSG00000251489, ENSG00000251495, ENSG00000251508, ENSG00000251516, ENSG00000251521, ENSG00000251523, ENSG00000251526, ENSG00000251529, ENSG00000251535, ENSG00000251537, ENSG00000251548, ENSG00000251549, ENSG00000251550, ENSG00000251569, ENSG00000251583,
ENSG00000251584, ENSG00000251587, ENSG00000251593, ENSG00000251604, ENSG00000251609, ENSG00000251614, ENSG00000251619, ENSG00000251624, ENSG00000251627, ENSG00000251635, ENSG00000251644, ENSG00000251648, ENSG00000251666, ENSG00000251670, ENSG00000251682, ENSG00000251689, ENSG00000251715, ENSG00000252011, ENSG00000252096, ENSG00000252139, ENSG00000252211, ENSG00000252249, ENSG00000252284, ENSG00000252408, ENSG00000252409,
ENSG00000252410, ENSG00000252425, ENSG00000252438, ENSG00000252569, ENSG00000252719, ENSG00000252762, ENSG00000252804, ENSG00000252824, ENSG00000252839, ENSG00000252850, ENSG00000252888, ENSG00000253047, ENSG00000253049, ENSG00000253067, ENSG00000253079, ENSG00000253100, ENSG00000253111, ENSG00000253114, ENSG00000253120, ENSG00000253125, ENSG00000253133, ENSG00000253135, ENSG00000253172, ENSG00000253180, ENSG00000253181,
ENSG00000253186, ENSG00000253196, ENSG00000253213, ENSG00000253217, ENSG00000253218, ENSG00000253224, ENSG00000253225, ENSG00000253228, ENSG00000253234, ENSG00000253242, ENSG00000253257, ENSG00000253261, ENSG00000253264, ENSG00000253266, ENSG00000253269, ENSG00000253288, ENSG00000253290, ENSG00000253299, ENSG00000253312, ENSG00000253320, ENSG00000253329, ENSG00000253330, ENSG00000253338, ENSG00000253341, ENSG00000253364,
ENSG00000253379, ENSG00000253383, ENSG00000253385, ENSG00000253390, ENSG00000253394, ENSG00000253395, ENSG00000253396, ENSG00000253410, ENSG00000253413, ENSG00000253421, ENSG00000253422, ENSG00000253428, ENSG00000253434, ENSG00000253439, ENSG00000253445, ENSG00000253460, ENSG00000253477, ENSG00000253481, ENSG00000253483, ENSG00000253520, ENSG00000253528, ENSG00000253535, ENSG00000253541, ENSG00000253543, ENSG00000253549,
ENSG00000253552, ENSG00000253553, ENSG00000253563, ENSG00000253567, ENSG00000253570, ENSG00000253582, ENSG00000253590, ENSG00000253603, ENSG00000253605, ENSG00000253606, ENSG00000253615, ENSG00000253618, ENSG00000253623, ENSG00000253631, ENSG00000253633, ENSG00000253639, ENSG00000253653, ENSG00000253665, ENSG00000253666, ENSG00000253669, ENSG00000253676, ENSG00000253677, ENSG00000253683, ENSG00000253688, ENSG00000253691,
ENSG00000253695, ENSG00000253697, ENSG00000253698, ENSG00000253702, ENSG00000253707, ENSG00000253711, ENSG00000253720, ENSG00000253755, ENSG00000253771, ENSG00000253772, ENSG00000253784, ENSG00000253785, ENSG00000253794, ENSG00000253798, ENSG00000253799, ENSG00000253810, ENSG00000253817, ENSG00000253819, ENSG00000253820, ENSG00000253823, ENSG00000253832, ENSG00000253834, ENSG00000253840, ENSG00000253852, ENSG00000253853,
ENSG00000253869, ENSG00000253879, ENSG00000253882, ENSG00000253884, ENSG00000253887, ENSG00000253889, ENSG00000253893, ENSG00000253906, ENSG00000253907, ENSG00000253913, ENSG00000253915, ENSG00000253917, ENSG00000253921, ENSG00000253924, ENSG00000253930, ENSG00000253940, ENSG00000253954, ENSG00000253959, ENSG00000253961, ENSG00000253975, ENSG00000253978, ENSG00000253981, ENSG00000253991, ENSG00000253997, ENSG00000254010,
ENSG00000254013, ENSG00000254027, ENSG00000254045, ENSG00000254054, ENSG00000254064, ENSG00000254065, ENSG00000254067, ENSG00000254091, ENSG00000254099, ENSG00000254100, ENSG00000254105, ENSG00000254112, ENSG00000254114, ENSG00000254119, ENSG00000254120, ENSG00000254134, ENSG00000254140, ENSG00000254151, ENSG00000254178, ENSG00000254192, ENSG00000254197, ENSG00000254213, ENSG00000254223, ENSG00000254233, ENSG00000254240,
ENSG00000254244, ENSG00000254262, ENSG00000254265, ENSG00000254270, ENSG00000254271, ENSG00000254272, ENSG00000254273, ENSG00000254275, ENSG00000254279, ENSG00000254286, ENSG00000254294, ENSG00000254308, ENSG00000254313, ENSG00000254314, ENSG00000254320, ENSG00000254332, ENSG00000254333, ENSG00000254336, ENSG00000254348, ENSG00000254363, ENSG00000254367, ENSG00000254373, ENSG00000254427, ENSG00000254433, ENSG00000254436,
ENSG00000254450, ENSG00000254454, ENSG00000254455, ENSG00000254479, ENSG00000254481, ENSG00000254483, ENSG00000254489, ENSG00000254496, ENSG00000254498, ENSG00000254500, ENSG00000254502, ENSG00000254512, ENSG00000254518, ENSG00000254536, ENSG00000254537, ENSG00000254547, ENSG00000254553, ENSG00000254554, ENSG00000254562, ENSG00000254569, ENSG00000254572, ENSG00000254590, ENSG00000254596, ENSG00000254601, ENSG00000254607,
ENSG00000254610, ENSG00000254621, ENSG00000254633, ENSG00000254635, ENSG00000254638, ENSG00000254644, ENSG00000254670, ENSG00000254673, ENSG00000254678, ENSG00000254680, ENSG00000254687, ENSG00000254692, ENSG00000254696, ENSG00000254699, ENSG00000254702, ENSG00000254706, ENSG00000254708, ENSG00000254712, ENSG00000254719, ENSG00000254725, ENSG00000254727, ENSG00000254728, ENSG00000254732, ENSG00000254733, ENSG00000254735,
ENSG00000254758, ENSG00000254762, ENSG00000254765, ENSG00000254779, ENSG00000254780, ENSG00000254786, ENSG00000254789, ENSG00000254791, ENSG00000254798, ENSG00000254799, ENSG00000254829, ENSG00000254842, ENSG00000254843, ENSG00000254854, ENSG00000254855, ENSG00000254860, ENSG00000254871, ENSG00000254884, ENSG00000254887, ENSG00000254893, ENSG00000254906, ENSG00000254924, ENSG00000254929, ENSG00000254935, ENSG00000254949,
ENSG00000254966, ENSG00000254973, ENSG00000254974, ENSG00000254979, ENSG00000254984, ENSG00000254985, ENSG00000255010, ENSG00000255014, ENSG00000255016, ENSG00000255033, ENSG00000255039, ENSG00000255045, ENSG00000255050, ENSG00000255054, ENSG00000255059, ENSG00000255065, ENSG00000255073, ENSG00000255085, ENSG00000255091, ENSG00000255093, ENSG00000255094, ENSG00000255104, ENSG00000255105, ENSG00000255111, ENSG00000255121,
ENSG00000255122, ENSG00000255123, ENSG00000255136, ENSG00000255138, ENSG00000255139, ENSG00000255144, ENSG00000255145, ENSG00000255155, ENSG00000255161, ENSG00000255166, ENSG00000255182, ENSG00000255193, ENSG00000255198, ENSG00000255210, ENSG00000255213, ENSG00000255231, ENSG00000255234, ENSG00000255236, ENSG00000255239, ENSG00000255254, ENSG00000255257, ENSG00000255267, ENSG00000255270, ENSG00000255280, ENSG00000255291,
ENSG00000255292, ENSG00000255293, ENSG00000255300, ENSG00000255311, ENSG00000255313, ENSG00000255318, ENSG00000255326, ENSG00000255329, ENSG00000255330, ENSG00000255339, ENSG00000255354, ENSG00000255358, ENSG00000255369, ENSG00000255370, ENSG00000255390, ENSG00000255400, ENSG00000255422, ENSG00000255427, ENSG00000255432, ENSG00000255439, ENSG00000255441, ENSG00000255443, ENSG00000255444, ENSG00000255452, ENSG00000255463,
ENSG00000255465, ENSG00000255469, ENSG00000255486, ENSG00000255497, ENSG00000255505, ENSG00000255507, ENSG00000255508, ENSG00000255513, ENSG00000255517, ENSG00000255518, ENSG00000255519, ENSG00000255530, ENSG00000255533, ENSG00000255551, ENSG00000255568, ENSG00000255575, ENSG00000255581, ENSG00000255585, ENSG00000255595, ENSG00000255606, ENSG00000255627, ENSG00000255641, ENSG00000255642, ENSG00000255663, ENSG00000255664,
ENSG00000255666, ENSG00000255669, ENSG00000255723, ENSG00000255725, ENSG00000255726, ENSG00000255727, ENSG00000255730, ENSG00000255734, ENSG00000255760, ENSG00000255776, ENSG00000255786, ENSG00000255790, ENSG00000255807, ENSG00000255819, ENSG00000255823, ENSG00000255835, ENSG00000255838, ENSG00000255864, ENSG00000255866, ENSG00000255872, ENSG00000255875, ENSG00000255883, ENSG00000255885, ENSG00000255892, ENSG00000255899,
ENSG00000255900, ENSG00000255909, ENSG00000255916, ENSG00000255921, ENSG00000255933, ENSG00000255947, ENSG00000255949, ENSG00000255951, ENSG00000255958, ENSG00000255960, ENSG00000255965, ENSG00000255966, ENSG00000255968, ENSG00000255992, ENSG00000256004, ENSG00000256007, ENSG00000256028, ENSG00000256030, ENSG00000256035, ENSG00000256044, ENSG00000256073, ENSG00000256077, ENSG00000256083, ENSG00000256100, ENSG00000256108,
ENSG00000256128, ENSG00000256155, ENSG00000256164, ENSG00000256167, ENSG00000256171, ENSG00000256176, ENSG00000256189, ENSG00000256206, ENSG00000256210, ENSG00000256211, ENSG00000256221, ENSG00000256222, ENSG00000256237, ENSG00000256248, ENSG00000256262, ENSG00000256271, ENSG00000256276, ENSG00000256280, ENSG00000256282, ENSG00000256292, ENSG00000256311, ENSG00000256343, ENSG00000256346, ENSG00000256351, ENSG00000256372,
ENSG00000256377, ENSG00000256378, ENSG00000256379, ENSG00000256385, ENSG00000256407, ENSG00000256448, ENSG00000256450, ENSG00000256464, ENSG00000256465, ENSG00000256482, ENSG00000256500, ENSG00000256514, ENSG00000256540, ENSG00000256552, ENSG00000256557, ENSG00000256566, ENSG00000256591, ENSG00000256594, ENSG00000256632, ENSG00000256633, ENSG00000256646, ENSG00000256650, ENSG00000256672, ENSG00000256681, ENSG00000256704,
ENSG00000256717, ENSG00000256720, ENSG00000256725, ENSG00000256737, ENSG00000256742, ENSG00000256748, ENSG00000256779, ENSG00000256790, ENSG00000256803, ENSG00000256804, ENSG00000256810, ENSG00000256825, ENSG00000256826, ENSG00000256827, ENSG00000256843, ENSG00000256847, ENSG00000256851, ENSG00000256852, ENSG00000256861, ENSG00000256892, ENSG00000256898, ENSG00000256902, ENSG00000256917, ENSG00000256925, ENSG00000256937,
ENSG00000256943, ENSG00000256948, ENSG00000256950, ENSG00000256951, ENSG00000256963, ENSG00000256966, ENSG00000256969, ENSG00000256972, ENSG00000256982, ENSG00000257005, ENSG00000257043, ENSG00000257048, ENSG00000257052, ENSG00000257060, ENSG00000257065, ENSG00000257070, ENSG00000257113, ENSG00000257126, ENSG00000257129, ENSG00000257135, ENSG00000257137, ENSG00000257155, ENSG00000257169, ENSG00000257179, ENSG00000257199,
ENSG00000257221, ENSG00000257225, ENSG00000257237, ENSG00000257252, ENSG00000257254, ENSG00000257275, ENSG00000257287, ENSG00000257302, ENSG00000257303, ENSG00000257319, ENSG00000257327, ENSG00000257336, ENSG00000257341, ENSG00000257342, ENSG00000257343, ENSG00000257345, ENSG00000257355, ENSG00000257360, ENSG00000257364, ENSG00000257376, ENSG00000257379, ENSG00000257384, ENSG00000257389, ENSG00000257402, ENSG00000257415,
ENSG00000257433, ENSG00000257444, ENSG00000257477, ENSG00000257488, ENSG00000257489, ENSG00000257503, ENSG00000257512, ENSG00000257514, ENSG00000257520, ENSG00000257523, ENSG00000257531, ENSG00000257545, ENSG00000257564, ENSG00000257576, ENSG00000257582, ENSG00000257599, ENSG00000257611, ENSG00000257622, ENSG00000257624, ENSG00000257635, ENSG00000257643, ENSG00000257649, ENSG00000257657, ENSG00000257668, ENSG00000257674,
ENSG00000257680, ENSG00000257718, ENSG00000257720, ENSG00000257725, ENSG00000257730, ENSG00000257767, ENSG00000257773, ENSG00000257800, ENSG00000257803, ENSG00000257808, ENSG00000257818, ENSG00000257830, ENSG00000257835, ENSG00000257839, ENSG00000257844, ENSG00000257847, ENSG00000257878, ENSG00000257883, ENSG00000257885, ENSG00000257894, ENSG00000257897, ENSG00000257906, ENSG00000257921, ENSG00000257935, ENSG00000257953,
ENSG00000257954, ENSG00000257986, ENSG00000257989, ENSG00000258010, ENSG00000258016, ENSG00000258017, ENSG00000258018, ENSG00000258033, ENSG00000258038, ENSG00000258044, ENSG00000258048, ENSG00000258051, ENSG00000258052, ENSG00000258064, ENSG00000258071, ENSG00000258072, ENSG00000258074, ENSG00000258082, ENSG00000258086, ENSG00000258090, ENSG00000258091, ENSG00000258101, ENSG00000258104, ENSG00000258111, ENSG00000258114,
ENSG00000258120, ENSG00000258128, ENSG00000258153, ENSG00000258159, ENSG00000258168, ENSG00000258179, ENSG00000258184, ENSG00000258186, ENSG00000258193, ENSG00000258197, ENSG00000258224, ENSG00000258230, ENSG00000258253, ENSG00000258256, ENSG00000258271, ENSG00000258278, ENSG00000258285, ENSG00000258288, ENSG00000258290, ENSG00000258300, ENSG00000258311, ENSG00000258325, ENSG00000258332, ENSG00000258352, ENSG00000258373,
ENSG00000258376, ENSG00000258380, ENSG00000258384, ENSG00000258399, ENSG00000258402, ENSG00000258404, ENSG00000258411, ENSG00000258417, ENSG00000258425, ENSG00000258440, ENSG00000258445, ENSG00000258446, ENSG00000258457, ENSG00000258463, ENSG00000258465, ENSG00000258466, ENSG00000258467, ENSG00000258469, ENSG00000258474, ENSG00000258476, ENSG00000258482, ENSG00000258491, ENSG00000258500, ENSG00000258503, ENSG00000258504,
ENSG00000258507, ENSG00000258509, ENSG00000258511, ENSG00000258519, ENSG00000258529, ENSG00000258538, ENSG00000258539, ENSG00000258557, ENSG00000258560, ENSG00000258563, ENSG00000258565, ENSG00000258568, ENSG00000258569, ENSG00000258570, ENSG00000258571, ENSG00000258582, ENSG00000258590, ENSG00000258591, ENSG00000258595, ENSG00000258599, ENSG00000258611, ENSG00000258620, ENSG00000258622, ENSG00000258623, ENSG00000258629,
ENSG00000258633, ENSG00000258636, ENSG00000258638, ENSG00000258647, ENSG00000258653, ENSG00000258655, ENSG00000258656, ENSG00000258657, ENSG00000258658, ENSG00000258665, ENSG00000258666, ENSG00000258668, ENSG00000258674, ENSG00000258675, ENSG00000258677, ENSG00000258679, ENSG00000258685, ENSG00000258689, ENSG00000258690, ENSG00000258691, ENSG00000258692, ENSG00000258704, ENSG00000258728, ENSG00000258734, ENSG00000258741,
ENSG00000258743, ENSG00000258748, ENSG00000258752, ENSG00000258754, ENSG00000258759, ENSG00000258764, ENSG00000258769, ENSG00000258773, ENSG00000258777, ENSG00000258785, ENSG00000258790, ENSG00000258793, ENSG00000258802, ENSG00000258805, ENSG00000258806, ENSG00000258810, ENSG00000258813, ENSG00000258826, ENSG00000258829, ENSG00000258851, ENSG00000258870, ENSG00000258881, ENSG00000258887, ENSG00000258915, ENSG00000258917,
ENSG00000258924, ENSG00000258930, ENSG00000258934, ENSG00000258935, ENSG00000258941, ENSG00000258948, ENSG00000258957, ENSG00000258959, ENSG00000258965, ENSG00000258967, ENSG00000258968, ENSG00000258981, ENSG00000258982, ENSG00000258989, ENSG00000258990, ENSG00000258996, ENSG00000258999, ENSG00000259003, ENSG00000259013, ENSG00000259023, ENSG00000259031, ENSG00000259050, ENSG00000259053, ENSG00000259054, ENSG00000259059,
ENSG00000259060, ENSG00000259066, ENSG00000259079, ENSG00000259080, ENSG00000259084, ENSG00000259086, ENSG00000259088, ENSG00000259094, ENSG00000259096, ENSG00000259098, ENSG00000259099, ENSG00000259109, ENSG00000259115, ENSG00000259130, ENSG00000259132, ENSG00000259144, ENSG00000259148, ENSG00000259155, ENSG00000259157, ENSG00000259161, ENSG00000259164, ENSG00000259167, ENSG00000259171, ENSG00000259192, ENSG00000259195,
ENSG00000259205, ENSG00000259215, ENSG00000259217, ENSG00000259227, ENSG00000259228, ENSG00000259235, ENSG00000259238, ENSG00000259242, ENSG00000259246, ENSG00000259251, ENSG00000259265, ENSG00000259269, ENSG00000259273, ENSG00000259275, ENSG00000259280, ENSG00000259285, ENSG00000259286, ENSG00000259288, ENSG00000259296, ENSG00000259300, ENSG00000259301, ENSG00000259308, ENSG00000259315, ENSG00000259316, ENSG00000259318,
ENSG00000259319, ENSG00000259320, ENSG00000259334, ENSG00000259337, ENSG00000259338, ENSG00000259341, ENSG00000259346, ENSG00000259347, ENSG00000259348, ENSG00000259349, ENSG00000259350, ENSG00000259353, ENSG00000259354, ENSG00000259356, ENSG00000259357, ENSG00000259363, ENSG00000259370, ENSG00000259372, ENSG00000259374, ENSG00000259375, ENSG00000259397, ENSG00000259404, ENSG00000259409, ENSG00000259413, ENSG00000259416,
ENSG00000259418, ENSG00000259424, ENSG00000259430, ENSG00000259433, ENSG00000259434, ENSG00000259441, ENSG00000259450, ENSG00000259457, ENSG00000259461, ENSG00000259464, ENSG00000259467, ENSG00000259474, ENSG00000259475, ENSG00000259489, ENSG00000259490, ENSG00000259493, ENSG00000259496, ENSG00000259498, ENSG00000259513, ENSG00000259515, ENSG00000259521, ENSG00000259522, ENSG00000259529, ENSG00000259531, ENSG00000259532,
ENSG00000259545, ENSG00000259546, ENSG00000259555, ENSG00000259557, ENSG00000259560, ENSG00000259562, ENSG00000259564, ENSG00000259577, ENSG00000259579, ENSG00000259581, ENSG00000259585, ENSG00000259591, ENSG00000259595, ENSG00000259603, ENSG00000259609, ENSG00000259615, ENSG00000259630, ENSG00000259632, ENSG00000259635, ENSG00000259641, ENSG00000259642, ENSG00000259650, ENSG00000259652, ENSG00000259655, ENSG00000259657,
ENSG00000259665, ENSG00000259669, ENSG00000259675, ENSG00000259677, ENSG00000259678, ENSG00000259685, ENSG00000259686, ENSG00000259687, ENSG00000259691, ENSG00000259699, ENSG00000259700, ENSG00000259703, ENSG00000259707, ENSG00000259709, ENSG00000259712, ENSG00000259717, ENSG00000259720, ENSG00000259725, ENSG00000259738, ENSG00000259747, ENSG00000259750, ENSG00000259753, ENSG00000259755, ENSG00000259775, ENSG00000259781,
ENSG00000259784, ENSG00000259788, ENSG00000259799, ENSG00000259821, ENSG00000259826, ENSG00000259827, ENSG00000259832, ENSG00000259843, ENSG00000259846, ENSG00000259848, ENSG00000259856, ENSG00000259863, ENSG00000259867, ENSG00000259874, ENSG00000259899, ENSG00000259900, ENSG00000259905, ENSG00000259910, ENSG00000259917, ENSG00000259923, ENSG00000259924, ENSG00000259929, ENSG00000259931, ENSG00000259943, ENSG00000259950

Factor: RUNX1 (RUNX family transcription factor 1)
